# MIR1792

Organism: Homo sapiens
Source: miEAA, NPInter precursor

microRNAs (12):
- hsa-mir-421
- hsa-mir-448
- hsa-mir-6807
- hsa-mir-181c
- hsa-mir-32
- hsa-mir-222
- hsa-mir-148a
- hsa-mir-181d
- hsa-mir-150
- hsa-mir-30c-1
- hsa-mir-107
- hsa-mir-320a
